Organism: Mus musculus
Source: MSigDB 2026.2.Mm, GO biological process

Members (18):
Akap12, Ccl2, Cdk5, Cers6, Dll1, Gas6, Gdnf, Igf1, Mapk8, Pmp22, Prkca, Prkcd, Prkch, Prkci, Ptger2, Rad21, Traf2, Trem2

Set: GOBP_REGULATION_OF_GLIAL_CELL_APOPTOTIC_PROCESS
regulation of glial cell apoptotic process
Exact source: GO:0034350
